Gene group: Adp-ribosyltransferases (ART)
Species: Drosophila melanogaster
Database: FlyBase gene groups
Identifier: FBgg0001134
Parent terms: subgroup of Pentosyltransferases (PENT)

Members (4):
- Parp1 (Poly-(ADP-ribose) polymerase 1)
- Parp16 (Poly(ADP-ribose) polymerase 16)
- Sirt4 (Sirtuin 4)
- Tnks (tankyrase)
